Transcription factor: PAX5 (paired box 5)
Species: Homo sapiens
Database: ChEA3 tissue library, muscle
Content: genes co-expressed with the factor in samples of this tissue

Co-expressed genes (300):
TBR1, CRB1, PCDHB1, TYR, ZNF333, SPATA17, ELL2P3, RHD, EXPH5, KSR2, L2HGDH, STK31, OR5T3, AC009091.1, FFAR4, ZC3H8, GARIN2, GTF2IP13, TMPRSS4, AC073055.2, OR4K1, PAX6, FBXO48, HHLA2, SHH,
PLD5, CR2, ELAVL4, CNDP1, ATP10B, CPB1, CCR6, SCIN, RP11-344L13.1, MZB1, LRIT2, TRIM77BP, TRPM6, MYADML, FAM110D, AC018717.2, RP11-313J2.1, PSD4, RP11-484L7.1, IL5RA, SNTG1, XKR4, SLC30A10, TRPM1, OR4G3P,
NUBPL, POU2AF1, SCYL3, RBM47, RP11-526D8.7, ELAPOR1, ZFRP1, ANKRD20A19P, GCNT3, ELL2P4, ABO, SAMD7, SLAMF7, SOX2, RHOH, CTD-2521M24.4, MED9, PPIAL4G, RP5-994D16.11, ATP13A4, RP11-566K19.8, OR4G1P, LY75, MAB21L3, ZNF688,
SACK1F, RP11-354K4.1, HLA-DQA1, SLC6A14, KLHL6, TRIM60P13, SAG, A1CF, TESPA1, SEMG2, IYD, GJA10, PGBD4, MSR1, CHST5, MS4A1, CNR2, METTL21A, RP11-113I24.1, RGSL1, GDPGP1, INO80C, SLC35A3, RAB6C-AS1, GABRG3,
OR52A1, OR4K15, GSTO2, LRRK1, RP11-358L22.2, ADAM29, GPR12, FCRL5, NEUROD4, CH17-13I23.1, MTCO3P39, ZNF92P2, TTC7B, ANKRD36BP2, SLC9A4, MMAB, FAM135B, ABCC13, MROH2B, CALB1, AC009299.4, ABCA17P, ASPA, ADAD1, THUMPD1,
GNRHR2, HNF4A, CCER1, SLC22A8, CTAGE13P, SKINT1L, IQCF3, ETFB, CYP3A5, OPN5, AMER2, TOGARAM2, TPD52L3, ERN2, WBP11P1, HHLA1, RP11-617J18.1, GOLGA6L22, MARVELD3, PTAFR, FCRL3, TMEM182, OPRD1, AGGF1P5, CYP2C9,
SH2D3A, EPHA10, CTB-95D12.1, POTEC, OR11A1, SPATA4, SRRM4, CDH7, RP11-749H20.3, TMCO5A, TIGIT, OFCC1, FAM9B, BOD1L2, SPATA31D2P, NR1I2, MTO1, RFX4, SPZ1, REXO1L1P, PLAC8, Z97634.3, TEX13C, RBM22P2, WHAMMP2,
SLC13A5, PPP4R3C, ATXN3, AC008565.1, CDC27P3, CSMD3, MYO3B, ADAM28, ARHGAP42P4, AC008132.13, ZNF26, UGT8, RGS12, CDC27P1, ADI1, NR2E1, CCDC144A, RP11-24B13.2, SULT1B1, B3GNT7, SPATA31D1, ZAN, SLC60A2P1, C4orf36, MTCO1P1,
AC005281.1, CYB5R5, RP11-460G11.2, ACSM2A, HTATSF1P1, ANKRD20A11P, TCP10L3, MOBP, PARP15, DTHD1, RP11-748H22.2, KCNJ15, CRACR2A, PLA2G4D, PLCZ1, CT476828.21, CT476828.5, ROCK1P1, RP11-497J7.4, KCNK10, ORC4, FGF13, CAPS2, DMAC2L, FRK,
KMO, CHDH, RP11-694O4.1, TUBGCP4, C12orf60, PACRGL, PCSK5, ORC6, PSMG4, ZC3H11D, ZNF397, VN1R7P, MIPOL1, GRIN2B, SLC13A1, TBC1D8B, SSX6P, KLRD1, BLOC1S6, PABPC1P13, ANKRD20A8P, NAALADL2, CCNI2, TRAPPC3L, ZNF72BP,
AMER3, CYP46A1, SRGAP1, MIPEPP2, TMEM212, ARHGAP15, STPG2, HNRNPA1P40, SLC5A8, RASSF6, ZNF286B, AC009541.1, FAM241A, HYDIN, TOPAZ1, CPN2, S100A7A, SCML4, IKZF3, HTN1, CUBNP1, PRDM7, DCDC1, KPNA5, NOL8P1,
CYB5R4, PON3, MIR9-1HG, ITK, ST8SIA3, DSG4, RAX, LIPH, DNAH6, SFTPB, SLFN12L, CCDC122, ABC7-42418200C9.1, VSX2, STPG1, EYA1, TMEM192, FCRL2, KLHL1, KYNU, DCD, STARD8, RP11-341D18.2, ZG16, LPA
